Organism: Homo sapiens
Source: Enrichr library Rummagene signatures
Set type: gene sets mined from supplementary tables of open-access papers
Resource: https://rummagene.com/

Labelled up (55):
ABCG4, ABLIM3, AGFG2, AMPD3, ANKRD52, ATP6V0A1, ATP6V0D1, C1QTNF6, CASTOR1, CDKN1A, CLIC3, CRABP2, DISP2, DUSP18, ENO3, ENPP5, GLMP, GNG13, GPR162, HMOX1, HYAL3, IFI35, IGFBP6, IRF9, ISG15,
JRKL, KLHDC8B, KLK6, MAPRE2, MAPT, MPZL3, MSX1, MT1X, MT2A, MTMR11, MYLIP, NES, NEU1, ORAI3, PLSCR4, RANBP6, SAMTOR, SESN3, SLC16A13, SLC27A4, SLC46A3, SRD5A3, STING1, SYNGR4, TMEM179B,
TRAPPC14, VGF, YOD1, ZMYND10, ZNF385A

Gene set: PMC7005644-EMMM-12-e10812-s004.xlsx-Dataset EV2 Genes UP VpsB txt-Symbol
Study: PMC7005644
